Gene list: Osteogenic Precursor-Like cell:Dermis
Species: Homo sapiens
Database: Enrichr library CellMarker Augmented 2021
Set type: marker genes of a cell type
Resource: http://biocc.hrbmu.edu.cn/CellMarker/

Genes (101):
ANKS1B, ARFGEF3, ARHGEF26, ARNT2, BICC1, BMPR1B, CADM1, CAP2, CC2D2A, CFAP263, CNTN1, CSRNP3, DCLK1, DDAH1, DNAH5, DNAL1, DOCK7, DYNC2H1, DZIP1, EFNA5, EML1, ENAH, ENOX1, EPHA5, ERBB4,
EYA1, FAM13C, FAM171B, FAXC, FGF12, FIGN, GLRB, GULP1, HSPA12A, IFT22, IFT81, IL17RD, KCTD1, KIAA1549, KIF3A, LARP6, LCA5, LIFR, LIMCH1, LONRF2, LRP1B, LRRC49, LRRC4C, LRRIQ1, MAP1B,
MAP2, MAPK10, MARK1, MLF1, MPDZ, MYO10, NCKAP1, NEDD4L, NEUROD2, NFIB, NLGN1, NME5, NOVA1, NPAS3, NPHP1, OSBPL6, PBX1, PCDH7, PCLO, PDE10A, PLCB4, PLEKHA5, PPP1R9A, PRICKLE2, PRKAA2,
PRKD1, PSD3, PTK2, PYGO1, RASSF8, RIMS1, RNF150, RPGRIP1L, RPS6KA6, SCD5, SCHIP1, SEMA3E, SERTAD4, SLITRK5, SRGAP1, STOX2, TACC2, TGFB2, TJP1, TMEFF2, TRAM1L1, TTLL7, TUSC3, UNC5C, ZFHX4,
ZNF462
